Compound: cyclothiazide
Species: Rattus norvegicus
Database: DrugCentral

Targets (4):
- Gria2 (glutamate ionotropic receptor AMPA type subunit 2): pIC50 5.21; ion channel
- Gria3 (glutamate ionotropic receptor AMPA type subunit 3): pIC50 5.21; ion channel
- Gria1 (glutamate ionotropic receptor AMPA type subunit 1): pIC50 5.21; ion channel
- Gria4 (glutamate ionotropic receptor AMPA type subunit 4): pIC50 5.21; ion channel
